Organism: Mus musculus
Source: Gene Ontology annotations
Aspect: molecular function
Evidence codes: IBA biological aspect of ancestor; IDA direct assay; IEA electronic annotation

Genes annotated directly (2):
- Scara5: enables, IDA PMID:19154717; IEA; IBA
- Timd2 (T cell immunoglobulin and mucin domain containing 2): enables, IDA PMID:21886823

GO term: ferritin receptor activity
Combining with ferritin, and delivering ferritin into the cell via endocytosis.
Identifier: GO:0070287
Synonyms: ferritin complex receptor activity
Parent terms: is a cargo receptor activity
